GO term: ovulation from ovarian follicle
Species: Rattus norvegicus
Database: Gene Ontology annotations
Description: The process leading to the rupture of the follicle, releasing the centrally located oocyte into the oviduct. An example of this is found in Mus musculus.
Identifier: GO:0001542
Parent terms: is a ovulation cycle process; is a ovulation; part of female gonad development
Child terms with annotated genes: ovarian follicle rupture (3)
Aspect: biological process
Evidence codes: IDA direct assay; IEP expression pattern; IMP mutant phenotype; ISO sequence orthology

Genes annotated directly (8):
- Lepr (leptin receptor): involved in, IEP PMID:12959975
- Lep (leptin): involved in, IDA PMID:17071778
- Mmp2 (matrix metallopeptidase 2): involved in, IEP PMID:14668206
- Cbr1 (carbonyl reductase 1): involved in, IEP PMID:10642578
- Mmp19 (matrix metallopeptidase 19): involved in, IEP PMID:15286033
- Cbr1l2 (carbonyl reductase 1 like 2): involved in, IEP PMID:10642578
- Pla2g4a (phospholipase A2 group 4A): involved in, IMP PMID:10189070
- Cbr1l1 (carbonyl reductase 1 like 1): involved in, IEP PMID:10642578

Genes annotated directly: acts upstream of or within, ISO (7):
Pgr, Pde4d, Adamts1, Foxo3, Afp, Sirt1, Nos3

Shown not to apply (1):
- Nos2 (nitric oxide synthase 2): acts upstream of or within, ISO

Further genes annotated to more specific terms (3):
Edn2 Agt Nrip1
